Organism: Danio rerio
Source: Gene Ontology annotations
Aspect: molecular function
Evidence codes: IBA biological aspect of ancestor; IMP mutant phenotype

Genes annotated directly (1):
- cacna1ab: enables, IMP PMID:23616544

Genes annotated directly: enables, IBA (5):
cacna1da, cacna1fb, cacna1hb, cacnb3a, cacnb3b

GO term: high voltage-gated calcium channel activity
Enables the transmembrane transfer of a calcium ion by a high voltage-gated channel. A high voltage-gated channel is a channel whose open state is dependent on high voltage across the membrane in which it is embedded.
Identifier: GO:0008331
Synonyms: high voltage gated calcium channel activity; high voltage-dependent calcium channel activity
Parent terms: is a voltage-gated calcium channel activity
